Organism: Danio rerio
Source: Gene Ontology annotations
Aspect: biological process
Evidence codes: IBA biological aspect of ancestor

Genes annotated directly (1):
- sash3 (SAM and SH3 domain containing 3): involved in, IBA

Further genes annotated to more specific terms (5):
brd4, fbxo38, kmt5b, opa1, tp53bp1

GO term: positive regulation of adaptive immune response
Any process that activates or increases the frequency, rate, or extent of an adaptive immune response.
Identifier: GO:0002821
Synonyms: up regulation of adaptive immune response; up-regulation of adaptive immune response; upregulation of adaptive immune response
Parent terms: is a regulation of adaptive immune response; is a positive regulation of immune response
Regulates: positively regulates adaptive immune response
Child terms with annotated genes: positive regulation of adaptive immune response based on somatic recombination of immune receptors built from immunoglobulin superfamily domains (5)
